decreased IgG2b level
Mus musculus, Mouse Genome Informatics, Mammalian Phenotype annotations of single-gene genotypes

less than normal immunoglobulin class G2b level

Identifier: MP:0008497
Synonyms: reduced IgG2b level
Parent terms: is a decreased IgG2 level; is a abnormal IgG2b level

Genes whose perturbation gives this phenotype (71):
- Adgrg3 (adhesion G protein-coupled receptor G3): Adgrg3<tm1Zgwg>/Adgrg3<tm1Zgwg> PMID:24113187
- Aicda (activation-induced cytidine deaminase): Aicda<tm1Hon>/Aicda<tm1Hon> PMID:21258321
- Atm (ataxia telangiectasia mutated): Atm<tm1Bal>/Atm<tm1Bal> PMID:8843194
- Avpr1a (arginine vasopressin receptor 1A): Avpr1a<tm1Sbhu>/Avpr1a<tm1Sbhu> PMID:12576226
- Bach2 (BTB and CNC homology, basic leucine zipper transcription factor 2): Bach2<tm1Igar>/Bach2<tm1Igar> PMID:15152264
- Card11 (caspase recruitment domain family, member 11): Card11<tm1Litt>/Card11<tm1Litt> PMID:12867038; Card11<tm1Pngr>/Card11<tm1Pngr> PMID:12818158; Card11<tm1Vmd>/Card11<tm1Vmd> PMID:12867037; 1 more
- Cd180 (CD180 antigen): Cd180<tm1Kmiy>/Cd180<tm1Kmiy> PMID:18492657
- Cd19 (CD19 antigen): Cd19<tm1Tft>/Cd19<tm1Tft> PMID:7542548; Cd19<tm1Tft>/Cd19<tm1Tft> PMID:11509585; Cd19<tm1Tft>/Cd19<tm1Tft> PMID:18467694
- Cd209a (CD209a antigen): Cd209a<tm1.1Cfg>/Cd209a<tm1.1Cfg> PMID:23118208
- Cd28 (CD28 antigen): Cd28<tm1Mak>/Cd28<tm1Mak> PMID:7688139
- Cd40 (CD40 antigen): Cd40<tm1Kik>/Cd40<tm1Kik> PMID:7534202; Cd40<tm1Arah>/Cd40<tm1Arah> PMID:11418692; Cd40<tm1Geha>/Cd40<tm1Geha> PMID:9088978
- Cd40lg (CD40 ligand): Cd40lg<tm1Imx>/Y PMID:7964465
- Cd79a (CD79A antigen (immunoglobulin-associated alpha)): Cd79a<tm1.1Rsky>/Cd79a<tm1.1Rsky> PMID:21841126
- Cd83 (CD83 antigen): Cd83<tm1Tft>/Cd83<tm1Tft> PMID:11955430
- Cr2 (complement receptor 2): Cr2<tm1Crr>/Cr2<tm1Crr> PMID:8624815; Cr2<tm1Tft>/Cr2<tm1Tft> PMID:12479818; Cr2<tm1.1Jhws>/Cr2<tm1.1Jhws> PMID:23733878
- Dll1 (delta like canonical Notch ligand 1): Dll1<tm1Gos>/Dll1<+> PMID:19562077
- Ercc6l2 (excision repair cross-complementing rodent repair deficiency, complementation group 6 like 2): Ercc6l2<em1Mengf>/Ercc6l2<em1Mengf> PMID:32355287
- Fcer1g (Fc receptor, IgE, high affinity I, gamma polypeptide): Fcer1g<tm1Tks>/Fcer1g<tm1Tks> PMID:10843660
- Fcer2a (Fc receptor, IgE, low affinity II, alpha polypeptide): Fcer2a<tm1Max>/Fcer2a<tm1Max> PMID:8008068
- Fpr2 (formyl peptide receptor 2): Fpr2<tm1.2Jimw>/Fpr2<tm1.2Jimw> PMID:20200280
- Gcnt3 (glucosaminyl (N-acetyl) transferase 3, mucin type): Gcnt3<tm1.1Jxm>/Gcnt3<tm1.1Jxm> PMID:19349303
- Gimap5 (GTPase, IMAP family member 5): Gimap5<m1Btlr>/Gimap5<m1Btlr> PMID:20190135
- Gm40600 (predicted gene, 40600): Gm40600<em1Cya>/Gm40600<em1Cya> PMID:33987830
- Hoxc4 (homeobox C4): Hoxc4<tm2.1Mrc>/Hoxc4<tm2.1Mrc> PMID:19363484
- Icos (inducible T cell co-stimulator): Icos<tm1Mak>/Icos<tm1Mak> PMID:19915142; Icos<tm1.1Wks>/Icos<tm1.1Wks> PMID:19915142
- Icosl (icos ligand): Icosl<tm1Kplm>/Icosl<tm1Kplm> PMID:12714510
- Ifng (interferon gamma): Ifng<tm1Ts>/Ifng<tm1Ts> PMID:9109438
- Igh (immunoglobulin heavy chain complex): Igh<tm1Cog>/Igh<tm1Cog> PMID:12471120; Igh<tm3Hws>/Igh<tm3Hws> PMID:19050258; Igh<tm1.1(Rr361-HBB)Aak>/Igh<tm1.1(Rr361-HBB)Aak> PMID:29907762
- Igh-J (immunoglobulin heavy chain, joining region): Igh-J<tm2.1(4E10)Lave>/Igh-J<tm2.1(4E10)Lave> PMID:23825311; Igh-J<tm3.1(48d)Lave>/Igh-J<tm3.1(48d)Lave> PMID:23825311
- Ighd (immunoglobulin heavy constant delta): Ighd<tm1Lam>/Ighd<tm1Lam> PMID:8446604
- Ighm (immunoglobulin heavy constant mu): Ighm<tm1Che>/Ighm<tm1Che> PMID:9590224; Ighm<tm1Sls>/Ighm<tm1Sls> PMID:11148220
- Igll1 (immunoglobulin lambda-like polypeptide 1): Igll1<tm1Cgn>/Igll1<tm1Cgn> PMID:1591779
- Ikzf3 (IKAROS family zinc finger 3): Ikzf3<tm1Kge>/Ikzf3<tm1Kge> PMID:9806640
- Il17a (interleukin 17A): Il17a<tm1Cdon>/Il17a<tm1Cdon> PMID:18411338
- Il21r (interleukin 21 receptor): Il21r<tm1Wjl>/Il21r<tm1Wjl> PMID:12446913; Il21r<tm1Day>/Il21r<tm1Day> PMID:11970879; Il21r<tm1Day>/Il21r<tm1Day> PMID:16778988
- Il6st (interleukin 6 signal transducer): Il6st<tm2Thir>/Il6st<tm2Thir> PMID:10661409; Il6st<tm3Thir>/Il6st<tm3Thir> PMID:10661409
- Itfg2 (integrin alpha FG-GAP repeat containing 2): Itfg2<Gt(OST215121)Lex>/Itfg2<Gt(OST215121)Lex> PMID:23997217
- Itpkb (inositol 1,4,5-trisphosphate 3-kinase B): Itpkb<tm1Ssch>/Itpkb<tm1Ssch> PMID:14517551
- Klra8 (killer cell lectin-like receptor, subfamily A, member 8): Klra8<Cmv1-r>/Klra8<Cmv1-r> PMID:15784573
- Lig4 (ligase IV, DNA, ATP-dependent): Lig4<tm2.1Fwa>/Lig4<tm2.1Fwa> PMID:20133615
- Ly86 (lymphocyte antigen 86): Ly86<tm1Kmiy>/Ly86<tm1Kmiy> PMID:18492657
- Map3k14 (mitogen-activated protein kinase kinase kinase 14): Map3k14<tm1Rds>/Map3k14<tm1Rds> PMID:11251123
- Map4k3 (mitogen-activated protein kinase kinase kinase kinase 3): Map4k3<Gt(RRO270)Byg>/Map4k3<Gt(RRO270)Byg> PMID:21983831
- Mbl1 (mannose-binding lectin (protein A) 1): Mbl1<tm1Rala>/Mbl1<tm1Rala> PMID:17404294
- Myd88 (myeloid differentiation primary response gene 88): Myd88<tm1Aki>/Myd88<tm1Aki> PMID:18492657
- Nedd4 (neural precursor cell expressed, developmentally down-regulated 4): Nedd4<Gt(XA209)Byg>/Nedd4<Gt(XA209)Byg> PMID:18931680; Nedd4<Gt(XB398)Byg>/Nedd4<Gt(XB398)Byg> PMID:18931680
- Nfatc1 (nuclear factor of activated T cells, cytoplasmic, calcineurin dependent 1): Nfatc1<tm1Glm>/Nfatc1<tm2Glm> PMID:9462518
- Nfkb2 (nuclear factor of kappa light polypeptide gene enhancer in B cells 2, p49/p100): Nfkb2<tm1Sbn>/Nfkb2<tm1Sbn> PMID:9432973; Nfkb2<Lym1>/Nfkb2<Lym1> PMID:18025196
- Nfkbia (nuclear factor of kappa light polypeptide gene enhancer in B cells inhibitor, alpha): Nfkbia<tm1.1Smiy>/Nfkbia<tm1.1Smiy> PMID:21333553
- Pax5 (paired box 5): Pax5<m1Btlr>/Pax5<m1Btlr>
- Pik3ap1 (phosphoinositide-3-kinase adaptor protein 1): Pik3ap1<tm1Kuro>/Pik3ap1<tm1Kuro> PMID:11877477
- Pik3cd (phosphatidylinositol-4,5-bisphosphate 3-kinase catalytic subunit delta): Pik3cd<tm1Tnr>/Pik3cd<tm1Tnr> PMID:12235209
- Pou2af1 (POU domain, class 2, associating factor 1): Pou2af1<tm1Rgr>/Pou2af1<tm1Rgr> PMID:8849728; Pou2af1<tm1Pjln>/Pou2af1<tm1Pjln> PMID:8977324
- Pvr (poliovirus receptor): Pvr<tm1Gbn>/Pvr<tm1Gbn> PMID:17621371
- Rbm4 (RNA binding motif protein 4): Rbm4<tm1a(EUCOMM)Hmgu>/Rbm4<+>
- Rel (Rel proto-oncogene, NFKB subunit): Rel<tm1Grd>/Rel<tm1Grd> PMID:7649478; Rel<tm1Brv>/Rel<tm1Brv> PMID:9529314
- Rif1 (replication timing regulatory factor 1): Rif1<Gt(XT0278)Wtsi>/Rif1<Gt(XT0278)Wtsi> PMID:23333305
- Rnf8 (ring finger protein 8): Rnf8<Gt(RRR260)Byg>/Rnf8<Gt(RRR260)Byg> PMID:20385750; Rnf8<Gt(AS0574)Wtsi>/Rnf8<Gt(AS0574)Wtsi> PMID:20385750
- Sh2d1a (SH2 domain containing 1A): Sh2d1a<tm2.1Vei>/Sh2d1a<tm2.1Vei> PMID:18212118
- Sh2d3c (SH2 domain containing 3C): Sh2d3c<tm1Lex>/Sh2d3c<tm1Lex> PMID:20505138
- Smc6 (structural maintenance of chromosomes 6): Smc6<tm1.1Arln>/Smc6<tm1.1Arln> PMID:23518413
- Spib (Spi-B transcription factor (Spi-1/PU.1 related)): Spib<tm1Mcs>/Spib<tm1Mcs> PMID:9384589
- Sppl2a (signal peptide peptidase like 2A): Sppl2a<tm1Dgen>/Sppl2a<tm1Dgen> PMID:23267013; Sppl2a<chompB>/Sppl2a<chompB> PMID:23267013; Sppl2a<tm1Basc>/Sppl2a<tm1Basc> PMID:23267015
- Syk (spleen tyrosine kinase): Syk<tm2.1(ZAP70)Fkfr>/Syk<tm2.1(ZAP70)Fkfr> PMID:22728826
- Sytl1 (synaptotagmin-like 1): Sytl1<tm1a(KOMP)Wtsi>/Sytl1<tm1a(KOMP)Wtsi> PMID:24652767
- Tarm1 (T cell-interacting, activating receptor on myeloid cells 1): Tarm1<tm1Yiw>/Tarm1<tm1Yiw> PMID:33397982
- Tnfaip8l2 (tumor necrosis factor, alpha-induced protein 8-like 2): Tnfaip8l2<tm1Yhcn>/Tnfaip8l2<tm1Yhcn> PMID:18455983
- Tnfrsf13c (tumor necrosis factor receptor superfamily, member 13c): Tnfrsf13c<tm1Mass>/Tnfrsf13c<tm1Mass> PMID:15294936
- Tnfsf15 (tumor necrosis factor (ligand) superfamily, member 15): Tnfsf15<tm1Hluo>/Tnfsf15<tm1Hluo> PMID:24140642
- Vav2 (vav guanine nucleotide exchange factor 2): Vav2<tm1Tnr>/Vav2<tm1Tnr> PMID:11376342
- Zfp574 (zinc finger protein 574): Zfp574<em1Btlr>/Zfp574<em1Btlr> PMID:39047044
